Organism: Mus musculus
Source: ChIP-Atlas target genes
Method: ChIP-seq peaks within 1 kb of the transcription start site, averaged over public experiments; at most 1,000 genes are listed

Genes ranked by mean peak score (1000):
Rad23b, Cotl1, Rbm39, Prmt3, Rpia, Knl1, Mideas, Abhd11, Atp1a3, Hnrnph1, H2aj, Klhl33, Aacs, Hjurp, A730008H23Rik, Mpc2, Dcaf6, Ssu72, Ikzf5, Acadsb, Pcf11, Man1b1, Stk25, Smad6, Lztfl1,
Slc45a4, Herpud1, Psmb3, Atp6v1f, Zbtb44, Ccdc77, Ndrg1, Prkag2, Tnfaip6, Hmbs, Cep295, Il6ra, Galnt9, Ier2, Sf3b2, Nup35, Tank, Spty2d1, Hmox1, Iars1, Srsf2, Mfsd11, Eif4a1, Arhgap24, Smarca2,
Pdap1, Bud31, Rnf149, Gbp2, Tomm6, Nfe2, Chac1, Trib1, Stk40, Dclre1c, Ppm1f, Slc38a7, Hal, Eid2b, Spry4, Gtf2f1, Etf1, Mcm3, Hmgxb3, Pnp, Abcc5, Map3k8, Mia2, Pdss1, Npr1,
Pycr1, Sars1, Bms1, Csde1, Abraxas1, Hipk3, Mocos, Kifc5b, Qtrt2, Ccdc191, Fdxr, Neil1, Taco1, Rpl10a, Nnt, Cox19, Mis18bp1, Sec23ip, Cutc, Cox15, Morf4l2, Tbrg1, Zrsr2-ps1, Commd1, Pex16,
Acaa1a, Dedd2, H4c14, Oxsm, Aars1, Dpp9, Slc1a4, Uvssa, Leng9, Ogfod1, Nudt21, Cast, Mocs1, Cnpy3, Abcb1b, Myd88, AI987944, Tcta, Rhoa, Ccdc97, Dars2, Abcf2, Mapk14, Atp7b, Alg11,
Dhrs7, Ilf2, Csnk1g2, Atf3, Got1, AI429214, Kifc1, Dhx33, Zzef1, Cyb5d2, Syncrip, Ltbr, Isg20, Ttc21b, Dtnbp1, Cry2, Slc35e3, Dhrs9, H2ac19, H2ac18, Klhl24, Miip, Fv1, E4f1, Nsun4,
Cndp2, Iah1, Apba3, Ndufs7, Atrnl1, Pole3, 4933430I17Rik, Amz2, Ptgs2, Mmp19, Slc20a1, Hnrnpf, Arl14ep, Dram1, Clec12a, Prepl, Camkmt, H3c7, H2bc9, Sbf2, Fip1l1, Meis1, Gins1, Mgst1, Mnt,
Mthfd1l, Acss2, Tal1, Gcc1, Plscr4, Tbc1d13, Samhd1, Napepld, Tnfrsf1a, Ppp1r15b, Ap5s1, Slc33a1, Ruvbl2, Gys1, Spen, Ifitm2, Ppia, Orm1, Nat9, Irf2, Usp2, Camp, Ccp110, Prmt5, Mars1,
Yars1, S100pbp, Il1rn, Tmco6, Pafah1b2, Snx27, Hp, Frrs1, Trib3, Prune1, Mindy1, Trem2, Ccng2, Cars1, Gpr153, Sephs2, Serpini1, Pdcd10, Per1, Atg16l1, Enc1, Fut7, Gm4925, Arl1, Cers2,
Echs1, Ddit3, Xrcc6, Desi1, Fam168a, Pbld2, Hnrnph3, Nars1, Hmgn2, Psen1, Chd1, Vps26a, Tmem87b, Tex261, Prr13, Timm8b, Sdhd, Arhgef1, Ahi1, Letm2, Bacc1, Lgals3, Rasgrp2, Hsd17b7, Jmjd8,
Nupr1, Ogt, Dnpep, Them4, Prkx, Dynlt2a2, Dynlt2a3, Dlx1, Coq5, Plekhg2, Wdr90, Nr1h3, Fcrlb, Atf4, Atxn2l, Xdh, Spred1, Fbxo32, Tcte3, Naxd, Sh2b2, Ids, Abcc3, C3, Ptcd1,
Cpsf4, Eif4ebp1, Rffl, Ehd1, Ttc9c, Hnrnpul2, Nfkbiz, Trak1, D16Ertd472e, Ube2m, S100a8, Eif1, Ermardl1, Fnbp4, Cdc42se1, Mllt11, Man2c1, Adcy10, Phaf1, Coasy, Ppp2r5a, Smc4, Ift80, Gpat3, Dido1,
Ermard, Arid5a, Pabpc1, Ybx3, Trappc1, Cntrob, Ermardl2, Ccdc47, Cerkl, Cyp27a1, Tent5a, Slc7a11, Dus3l, Ftsj1, Nmt1, Mthfr, Clcn6, Ddx42, Atg10, Rc3h2, Dse, Nfe2l1, Txndc12, Btf3l4, Baz1b,
Lrrc61, Fitm2, Gramd1b, Smg8, Maff, Tfpt, Prpf31, Nfkbia, Psmb2, Soat2, Alg1, Usp36, E2f2, Eif2s2, Vnn3, Lrmda, Spi1, Rab5if, Ift56, Kcnab1, Gcdh, Top1, Cacul1, Slc17a8, Gns,
2010003K11Rik, Gosr1, Xrcc5, Slc25a25, Spop, Ctbs, Eola1, Tmem33, Atp6v0a1, Pitpnb, Stard5, Tuba1c, Gid8, Zkscan6, Plk3, Sarnp, Ormdl2, Fes, Pcdhgb5, Uqcrfs1, Apoc1, Becn1, Stat1, Rnase10, Bmf,
Apc, Ptprf, Clcn3, Tti2, Tpcn1, Drc10, Zfp672, Sh3bp5l, Kxd1, Kifbp, Smarcad1, Yipf2, Timm29, Pex10, Steap4, Ccnl1, Ldhb, Cdk4, Tecpr1, Tdrd3, Dnajb9, Prkag1, Klhdc10, Nagk, Trf,
Cd320, Lims1, Vrk1, Angptl8, Echdc3, Nfil3, Asgr2, Aktip, Litaf, Dhrs7b, Spns1, Cyb5r4, Evi5l, Sema4c, Fancl, Lmo4, Sirpa, Ociad1, Cyp4f18, Orai2, Brap, Acad10, Cyp51, Sacm1l, Rangap1,
Hbs1l, Atf1, Hsd11b1, Ebag9, C5ar2, Tmem192, Pafah2, Tm9sf4, Dynlt2b, Shmt2, Cd2bp2, Akap13, Ctsl, Tmem150b, Hnrnpa2b1, Cbx3, Fosb, Ecpas, Bin1, Trim56, Fgd3, Degs1, Gars1, Lrrc73, Fyco1,
Cdc40, Kat7, Tmcc3, Plekhh3, Tmed2, Phip, Wasf1, Gas7, Tchhl1, Tnfsf13b, Sestd1, Wdr7, Fam111a, Acot1, Prxl2c, Nqo2, Nfkbil1, Atp6v1g2, Dcaf11, Xtbd1, Patl1, Dck, Tedc2, Fcer1g, Dnmt3l,
Zfp1, Cyp24a1, Sdad1, Tor1aip2, Tor1aip1, Polr3e, Ifngr2, Suco, Hnrnpl, Zcchc2, Prr5l, Pfdn4, Zfand4, Foxs1, Dlx4, Pde1a, B9d2, Hspa14, Cdnf, Dpagt1, Cyth1, Ugp2, Dus1l, Acp2, Gng7,
Rab1a, Zfand2b, Mctp1, Zfp750, Hdac1, Rab7b, Mark2, Gbp7, Tcp11l2, Recql4, Lrrc14, Polg, Bltp3a, Serpinf1, Gm9222, Etfrf1, Dnai7, Atp13a3, Ccdc180, Hcar2, Slc44a3, Cd47, Nat10, Ptprk, Elmo2,
Smim10l1, Selenop, Zc2hc1a, Slpi, Gstt1, Ubr4, Ctse, Kng2, Stat3, Slc16a14, Paqr7, Slc38a2, Atf6, Rbm4, Junb, Tmem154, 2610008E11Rik, Tnfsf14, Hoxa1, Maob, Ugt1a6a, Faf1, Arpin, Rad51b, Zfyve26,
Bbs5, Il3ra, Shq1, Akap7, Tecr, Orm2, Ero1a, Rab7, Tgif1, Rpl3, Mgmt, Tmem53, Armh1, Rexo1, Flvcr2, Nrdc, Abcd3, Neurl4, 2810408A11Rik, Tbce, Irak3, Gas2l3, Mxd1, Hbp1, Lcp1,
Clec4e, Lrrc63, Clint1, Bcl6, Zfp696, Flot1, Rheb, Jagn1, Gsk3a, Wfdc21, Aig1, Nab2, Ggnbp2, Ndufa13, Tssk6, Ffar4, Eif3c, Tnk2, Ifitm6, Bcl10, Itgb7, Tsnaxip1, Ranbp10, Zfp740, Ddb2,
Arl15, Glipr1, Hdac5, Ist1, Samd8, Brd4, Tbc1d15, Uqcrq, Tmbim1, Ggact, Adcy7, Znrf1, Mettl26, Rab5b, Retreg1, Mmp8, Pnkp, Lcn2, Itga1, Lats2, Pi16, Ing1, Faim, Ttc39a, BC049762,
Tars1, Sphk2, Marveld1, Esrra, Rpl18, Dmac1, Pkmyt1, N4bp2l1, Angpt1, Golph3l, Septin8, Cd1d1, Zfp326, Lnpep, Ppp1r11, Hlx, Pgm1, Mcemp1, Tmem135, Ccni, Fcgrt, Josd1, Ccdc22, Rpe, Zbtb12,
Slc25a30, Tmem156, Sorbs1, Eri3, Arl11, Naa35, Slc3a2, Inpp5k, Zmat5, Uqcr10, Extl3, Epb41, Zfp212, Slbp, Dbp, Arid4a, Wdr5, Csf2rb, Fam110a, Hnrnpa3, Armc5, Tmem258, Fen1, Ugt1a6b, Eif4g1,
Hspa9, Xrcc1, Tnfsf13, Wdr41, Malt1, Csnk1d, Il1r1, Acat2, Sgk1, Commd4, Marchf1, Acsl1, Bhlhe40, Cstf2t, Mdn1, Esyt2, Rabgef1, Ranbp2, Ddx24, Atl3, Asph, Rnase4, Ang, Mrfap1, Zup1,
Zfp207, Idh1, Mob3a, Izumo4, Vamp8, Ttll13, Mal2, St6galnac6, Chek1, Septin2, Hdlbp, Ccny, Mea1, Klhdc3, Rasal2, Pla1a, Nfe2l2, Clp1, Fam234a, Dtx4, Pld4, Tfec, Rab40c, Ythdc2, Ormdl3,
Sil1, Otulin, Tfdp1, Oxnad1, Dph3, Trim13, Tgm1, E2f8, Clec2d, Fis1, Rbfox2, Gstp3, Adgre1, Clcc1, Slc17a4, Cemip2, Mon1a, Slc15a3, Kcnb1, Tnfrsf1b, H2az2, Ccnd3, Gtpbp4, Hspa4, Flt1,
Phc3, Thoc6, Hcfc1r1, Tpd52l2, Smim15, P2ry6, Tpd52, Canx, Tcf3, Kng1, Exosc9, Ddx5, Zbed3, Ptp4a1, Hexim1, Rarb, Prdx6, Cks2, Abhd3, Rab44, Lrtm1, Mon1b, Plin4, Msl1, Fcor,
H6pd, Aebp1, Tmem237, Cd302, Ptpn23, Ccdc62, Zfp35, Il4ra, Cdk2ap2, Hmgb2, Rps24, Tacc2, Mthfd2, Or8g2, Tmbim6, Uap1, Niban2, Tlcd3b, Itpr3, Card9, Mbd6, 2010315B03Rik, Zbtb10, Stx6, Thsd1,
Cnot8, Agtrap, Sec16a, Syne2, Mib2, Stam, Sh3glb1, Polr2m, Aff1, Gtf3c6, Mynn, BC029722, Gstm2, Cln5, Pparg, Map3k20, Mroh1, H4c8, Sumo1, Slc7a2, Acad9, Ppp6r3, Rps29, Elmod2, 9430038I01Rik,
Ccl3, Gjb3, F9, Fam13b, Arsg, Dld, Kcnip1, Psme1, Tnfaip3, Slc35e1, Thap2, Hrh1, Akap8, Scrib, Cd1d2, Kiz, Tnpo1, Rhobtb1, Creb5, Nuf2, Aldh1l2, Jade1, Spryd4, Pla2g12a, Rrp15,
Xbp1, Dhps, Pi4k2a, 2010109A12Rik, Casc3, Wnt5b, Cebpg, Agbl5, Riox1, Gpr35, Bcr, Nisch, Fam174c, Ifi204, Igsf6, Ciart, Tmed4, Fem1c, Zfp1007, Gin1, Mims1, Tcf25, Pyroxd2, Gm20346, Kif13a,
Smarcd2, Gmeb2, Prr3, Dtymk, Gaa, Mob4, Relch, Pign, Flna, Tmc6, Erc1, Fam117b, Gba1, Zfp493, Rnmt, Slain2, BC107364, Rpl41, Zfp273, Cebpa, Brip1, Ccdc170, Atp5mg, Klhl12, Osmr,
Aldh18a1, Anp32b, Vps4b, AW549877, Vkorc1l1, Cep120, Rab30, Oacyl, Mettl23, Celf1, Smad7, Slc2a9, Wdfy2, Tpk1, Rad21, M6pr, Naa25, Slc31a1, Fkbp15, Ywhag, Srfbp1, Depdc5, Fbxo11, Pus3, Ddx25,
Rsrp1, Ss18l2, Tram2, Abca8b, Hnrnph2, Gla, Tarm1, Eprs1, Aspscr1, Rnf13, Smarcb1, Odf2, Tmem268, Opa3, Coq9, Ciapin1, Slc25a27, Cyp39a1, P2ry14, Gadd45b, Lman2, C1s1, Nyx, Tube1, Fam229b,
Plek, Foxp1, Tmem41b, Ftl1, Mrap, Scml4, Calhm5, Tle6, Agfg2, Gpr146, Nt5dc3, Ssna1, Anapc2, Ctnna3, Akr1b1, Derl2, Fbp2, Ran, Vav3, Tubgcp5, Acvr1, Apon, St3gal2, Sh3bp4, Slc35a5,
Atg3, Fam53b, Rab43, Mis12, Gdf15, F10, Casp4, Rassf5, Tmem50a, Scaf11, Nfx1, Bnip3l, Bloc1s4, Ccdc174, Dhrs3, Pcgf1, Oplah, Rab11a, Nin, Erlin2, Adamts5, Cep15, Zfp628, Trip6, Gm527

Factor: Cebpb (CCAAT/enhancer binding protein beta)
